# CD8+ T cell, Lung

Organism: Mus musculus
Source: CellMarker 2.0
Tissue: Lung
Condition: normal

Marker genes (6):
- Cd3e (CD3 antigen, epsilon polypeptide): reported as CD3; experiment (PMID 31829999)
- CD8: experiment (PMID 33536445, 35302861)
- CD8α: experiment (PMID 31829999)
- Foxp3 (forkhead box P3): experiment (PMID 33536445)
- TCRβ: experiment (PMID 35302861)
- Tfrc (transferrin receptor): experiment (PMID 31413301)

Cell Ontology: CL:0000625
Papers: Dissecting the heterogeneity of DENV vaccine-elicited cellular immunity using single-cell RNA sequencing and metabolic profiling. Nature communications 2019 (PMID 31413301) | Soluble PD-L1 improved direct ARDS by reducing monocyte-derived macrophages. JCI insight 2019 (PMID 31829999) | CD39 + PD-1 + CD8 + T cells mediate metastatic dormancy in breast cancer. Nature communications 2021 (PMID 33536445) | Allergic airway recall responses require IL-9 from resident memory CD4 + T cells. Science immunology 2022 (PMID 35302861)
